Organism: Mus musculus (genes given as human orthologs)
Source: Harmonizome dataset MPO Gene-Phenotype Associations
Set type: phenotype
Association: gene-phenotype associations from phenotyping studies of knockout mice
Measurement: association by various assays depending on phenotype

Genes (25):
AP4E1 ATP4A CAND2 CP DDHD1 EHD1 ERFE FBXO7 GAST HMOX1 HNF4A IL10 JAK2 KCNE2 KDM7A MAPKAPK2 MYO10 PEDS1 PITX3 PRDM4 SLC25A4 SLC40A1 TFRC TMPRSS6 UMOD

Gene list: decreased circulating iron level
less than the normal concentration of iron in the blood (Mammalian Phenotype Ontology, MP_0004151)
Link: http://www.informatics.jax.org/searches/Phat.cgi?id=MP:0004151
